GO term: catalase complex
Species: Macaca mulatta
Database: Gene Ontology annotations
Description: A protein-containing complex that is capable of catalase activity.
Identifier: GO:0062151
Parent terms: is a oxidoreductase complex
Aspect: cellular component
Evidence codes: IEA electronic annotation

Genes annotated directly (1):
- CAT (catalase): part of, IEA
